P-P-bond-hydrolysis-driven transmembrane transporter activity (GO:0015405)
Caenorhabditis elegans, WormEnrichr library GO Molecular Function GeneRIF Predicted zscore

Set type: genes predicted for the term from their co-expression with genes already linked to it

Genes (200):
unc-103, tom-1, unc-79, rgs-6, unc-80, kin-1, twk-17, T13H5.1, ptp-1, nep-11, egl-2, pdfr-1, clh-2, dyc-1, lin-2, zfh-2, hlh-30, F42C5.9, plc-1, cmk-1, dop-5, ncx-4, lec-3, mec-1, shk-1,
exc-7, F57C7.4, rrc-1, Y9C2UA.1, inx-1, unc-2, F54G2.1, unc-14, cutl-15, tbc-16, jip-1, unc-58, F10E7.9, saeg-1, W03G11.4, pghm-1, nhr-1, T28D6.4, lge-1, cka-2, F21D12.3, Y73F8A.5, kin-2, cab-1, qui-1,
mig-39, gpcp-1, sbt-1, nssp-70, sol-1, kcc-2, acy-1, che-12, slo-2, cha-1, slo-1, W05H12.1, K09F5.6, unc-25, glr-1, syg-1, glr-5, unc-73, madd-4, H01G02.3, K05F1.6, gsa-1, shl-1, tax-6, dgk-5,
ptr-5, exc-5, syd-1, nep-26, tbc-7, gpr-158, mpz-1, tpa-1, tag-180, H10E21.5, bam-2, sipa-1, H11E01.3, aex-3, jnk-1, sem-4, F32B5.7, acy-2, frm-3, snf-11, jph-1, unc-86, npr-2, nrx-1, clip-1,
kcnl-1, arcp-1, cah-2, scd-2, cest-19, gbb-1, twk-43, trk-1, gbb-2, unc-77, fmil-1, soc-2, ZK265.7, nep-21, feh-1, lgc-4, atgp-1, bug-1, cpna-5, dlk-1, F28E10.1, unc-9, spv-1, unc-1, F54E4.3,
ida-1, sad-1, plx-2, sng-1, apt-9, dmsr-1, rig-3, abts-3, lad-2, dmsr-8, pde-1, ceh-18, unc-49, pitp-1, egl-19, cdka-1, dgk-1, unc-82, camt-1, ckr-2, ilcr-1, hif-1, Y64G10A.7, ZC581.9, unc-18,
B0198.3, gar-2, K02F2.5, T12A7.2, lin-14, lntl-1, avr-14, C26D10.6, unc-36, T28D6.5, pde-4, ptl-1, glc-3, mec-18, lev-10, ccb-1, seb-3, C29H12.6, unc-10, acy-3, marc-5, unc-104, rbf-1, exp-2, tyra-3,
unc-13, kin-29, C14A4.12, mfsd-6, snt-4, unc-53, DH11.5, pef-1, gpa-7, lgc-39, klp-4, rpy-1, aat-5, cal-4, unc-43, mec-2, egl-8, nlg-1, rab-3, unc-7, lim-9, nlp-99, ptp-3, rhgf-1, unc-41
